# Secondary Hypothyroidism

Organism: Homo sapiens
Source: Harmonizome dataset DisGeNET Gene-Disease Associations
Set type: disease
Association: gene-disease associations curated from genetic association studies
Measurement: genetic association by data aggregation from genome-wide association and other genetic association studies

Genes (45):
ARNT2, SOD1, HESX1, PRL, GLI3, POU1F1, TRHR, LEP, POU3F4, SLC30A10, TSHB, GTF2IRD1, TRH, SOX3, IGSF1, LEPR, RBM28, GH1, SST, POMC, GTF2I, CDH23, LHX3, PCSK1, TMEM67,
SMARCB1, HJV, GHRHR, SUFU, SLC20A1, BRAF, ACE, CTNNB1, SOX2, ELN, NF2, OTX2, TNF, PROP1, PDGFB, CDKN1C, MEN1, LHX4, AIP, GLI2

Link: https://www.disgenet.org/browser/0/1/0/C3665349
